# PMC2733092__F4

Organism: Homo sapiens
Source: Harmonizome dataset PFOCR Pathway Figure Associations 2023
Set type: pathway

Intersection sets of the differentially expressed miRNAs constitute complex interaction networks.A Venn diagram illustrating the production of intersection sets from three miRNA target prediction algorithms (Pathway Figure Optical Character Recognition, )

Genes (11):
- PPARG (peroxisome proliferator activated receptor gamma)
- MYOD1 (myogenic differentiation 1)
- BMP4 (bone morphogenetic protein 4)
- MYC (MYC proto-oncogene, bHLH transcription factor)
- SOX6 (SRY-box transcription factor 6)
- RFX1 (regulatory factor X1)
- RUNX2 (RUNX family transcription factor 2)
- PBX1 (PBX homeobox 1)
- SOX9 (SRY-box transcription factor 9)
- PGF (placental growth factor)
- VEGFA (vascular endothelial growth factor A)

Study: PMC2733092
Link: https://pfocr.wikipathways.org/figures/PMC2733092__F4.html
